GO term: neutrophil extracellular trap formation
Species: Macaca mulatta
Database: Gene Ontology annotations
Description: The aggregation, arrangement and bonding together of a set of components to form a neutrophil extracellular trap, a network of extracellular fibers primarily composed of DNA from neutrophils, which bind and neutralizes pathogens.
Identifier: GO:0140645
Parent terms: is a cellular component assembly
Aspect: biological process
Evidence codes: IEA electronic annotation

Genes annotated directly (3):
- ELANE (elastase, neutrophil expressed): involved in, IEA
- MPO (myeloperoxidase): involved in, IEA
- PADI4 (peptidyl arginine deiminase 4): involved in, IEA
